# X-linked chronic granulomatous disease

Organism: Mus musculus
Source: Alliance of Genome Resources disease annotations
Evidence codes: IEA electronic annotation; TAS traceable author statement

A chronic granulomatous disease characterized by X-linked inheritance that has material basis in mutation in the CYBB gene on chromosome Xp21.1-p11.4.

Associated genes (1):
- Cybb (cytochrome b-245, beta polypeptide): implicated, TAS (Cybb<tm1Din>) PMID:7719350; TAS (Cybb<tm1Din>) PMID:19234224 | implicated via orthology, IEA based on CYBB (Hsa)

Identifier: DOID:0070195
Synonyms: CDGX; CGDX; X-linked chronic granulomatous disease, cytochrome B-negative
Parent terms: is a X-linked recessive disease; is a chronic granulomatous disease
